Organism: Drosophila melanogaster
Source: FlyBase phenotype annotations (phenotypic class, or the anatomical structure affected)

Genes whose perturbation gives this phenotype (4):
- ed (echinoid): ed<F72> (germline clone, rescuable maternal effect) PMID:20730906
- mbo (members only): mbo<1> PMID:10921908
- shot (short stop): shot<3> PMID:11880359
- Mrtf (Myocardin-related transcription factor): Mrtf<ko> PMID:15314239

Phenotype: embryonic/larval dorsal tracheal anastomosis
Tracheal node that connects the left and right dorsal branches of an embryonic/larval tracheal metamere. Forms during stage 16.
Identifier: FBbt:00000276
Synonyms: larval dorsal anastomosis
Parent terms: is a embryonic/larval tracheal section; is a tracheal node
